RL
Homo sapiens, Enrichr library DepMap CRISPR GeneDependency CellLines 2023

Set type: genes whose CRISPR knockout reduces the fitness of a cancer cell line
Resource: https://depmap.org/

Genes (560):
YTHDF2 IPPK MRPL22 ATP23 RFK CLPP POU2AF1 PRCC CDIN1 REXO2 NDUFS2 ALX3 TRMT6 MEAF6 POLG2 COX18 NARS2 ITPK1 ICE2 DHX35 CYB561A3 ZC3H13 CNN2 VTI1B DLST
AP3B1 MRPS27 TEFM TGIF2 MICOS10 SLC2A1 VPS39 MRPS18C NOA1 RBM5 ZNF730 AKT2 PAK2 NIPBL HMBS STRIP1 METTL17 LAMTOR4 FRG1 VPS16 KMT2D NDUFA9 YWHAG CLTCL1 KLHDC8A
KLF16 GART COX8A ATIC GAPVD1 TAF5L ZC3H4 MTF1 GLMN NDUFB5 ASCC3 DMAC1 GTPBP8 MRPL9 SLC7A5 COQ3 NDUFV2 GATB MRPL1 RSPH9 PPCS SRM GLRX5 MTCH2 POLG
COX14 DICER1 XRCC1 MED24 DOT1L FUBP1 SH3GL1 INTS10 PRDM10 PNKP KRT33A NDUFC1 SMS SCO1 NSRP1 EFR3A NDUFB4 MRPS15 LIPT1 CSDE1 ZMYND8 GRSF1 MRPL40 DHODH ATP7A
PCGF3 NDUFA13 TMEM41B NDUFA10 CNOT9 GATC MRPL11 CHM MED15 PMM2 MDH2 ERAL1 COQ5 PET117 RPRD1B MRPS7 PDHA1 STN1 POM121 INTS14 MRE11 SINHCAF INTS15 CAMLG CCNC
NUP37 EARS2 MRPL19 GADD45GIP1 USP1 ANXA8L1 GPATCH1 ADAT3 DNAJB11 CIT PPOX MRPS25 ZNHIT1 AIFM2 DDX28 GP1BB APC RBM10 SDHAF2 TMX2 UQCRB SETD2 AURKAIP1 MRPL13 FPGS
SNRPA SUZ12 GIT2 VPS52 ATP5PO CD19 ARF6 UQCRQ CTC1 YME1L1 MCIDAS PTBP1 TIMMDC1 DOCK2 HDAC7 GPI ACD MEN1 BRD2 ZC3H3 MRPS2 HAPLN4 PFAS SUGP2 TRMT10C
RPP25L MRPL14 AP3S1 RNF40 MED13 RBM15 PRORP RTRAF SETDB1 QRSL1 COIL USE1 DARS2 MRPL23 TSC2 PSMF1 IREB2 CNBP NDUFAF3 TAF6L CDK6 KRTAP5-1 KATNB1 ASS1 CS
SCYL1 UQCC3 TOX4 SUPT20H IMMT ATP5MG KDSR SLC31A1 VOPP1 ZSCAN20 DNLZ RCC1L RPUSD4 FLCN TRNAU1AP SLX4 SLC4A7 MEMO1 DHX30 HEXIM1 CITED4 TTC7A MRM3 MTHFD1 MRPL20
TXNRD1 SDHB CD2BP2 ELOF1 COG4 FAM50A ATP5PF DERL1 MTRFR NDUFB6 MTRF1L GON4L PSTK SPRING1 PGM3 MEF2B RAB6A CPOX ECHS1 C9orf78 DOCK6 ACACA MBNL1 STXBP3 EDC4
SLC7A1 MRPS26 GMNN FAM185A MTERF4 COA6 TADA3 DRAP1 SLC25A51 PTCD1 MIMS1 C1QBP NMNAT1 PITRM1 MRPS28 TUBD1 CYB5B ACSL3 COX11 PPCDC TKT IKZF1 NDUFAF7 KRABD5 BTAF1
PYM1 PTMS HNRNPA1 VASP UGP2 WAC LEO1 DOLK PNISR RPUSD3 TADA2A MRPS18B CEPT1 ZNF143 NDUFA6 COX5B RTN4IP1 MED23 NDUFA2 OR7G2 TFB1M CASC3 COX6C ELMO1 TAF13
RICTOR CLK3 CHTF18 PRUNE1 MAPKAP1 RHOA BAP1 ATOX1 DPY30 INTS13 NDUFA3 GNAI2 RRAGC DPH1 PDSS1 MED19 CAND1 NDUFV1 PDSS2 CCND3 ALAD COA3 MRPL2 SLC25A38 TRIR
TADA1 TSEN34 TEN1 SLC25A1 MTIF2 MRPL15 VCF2 IGSF3 DPH2 LENG8 UBE2G2 RARS2 NDUFS1 KRTAP9-6 LPCAT3 UQCR10 ATP2B1 OR2T2 CEP85 TMEM161B HEATR3 FNIP1 DDI2 MANF UNC50
RHBDF1 TWNK VPS54 PTDSS1 PGP NDUFA8 G3BP1 PRPF39 PDHB POU2F2 RTTN RAB7A ZNF592 ANKRD65 MRPL28 BARD1 GOLGA6L6 POT1 ARPC2 DDX39A CYC1 MBTPS2 THRAP3 HAPLN2 CARS2
PIM2 KDM8 GSS NR2C2 STX4 MRM2 SSBP3 CACNB3 IDI1 ZFC3H1 ZBTB7A KIF14 CTAGE9 SYNCRIP CXCL2 HECTD1 SMARCD1 OLA1 VEZF1 HSD17B10 ELAVL1 FH GCSH COASY MAPK14
GTSE1 SDHA MIPEP SLC3A2 NDUFA1 TNPO1 AHCYL1 ASPM RHOF CCDC43 RRAGA NCKAP1L MIOS MRPL54 STRBP EMC1 FBXO7 WDR73 DIDO1 MRPL46 TSFM EEFSEC NDUFB8 H4C7 ACAD9
ZNF479 KRTAP10-9 MRPL47 MRPL48 COA5 NXT1 NAMPT MED10 YEATS2 ECSIT NDUFB11 ATAD5 SPATA31A7 ATPAF2 KRTAP10-1 MRPL18 TMEM147 NDUFS3 NDUFS7 SP3 IDH3A CLCC1 NDE1 ANKH SSBP1
TBL1XR1 SRPK1 POLR1G MRPL50 EZH2 ISCA1 TUFM ARHGAP27 GUCA2A IPMK TSC1 VKORC1L1 ATP1B3 GGN CWC25 POGZ CHCHD3 LRP8 COQ7 CDS2 LENG1 PARS2 EIF5B FARS2 EMC4
BCS1L TACC3 COX6B1 MRPL17 DROSHA EBF1 COXFA4 EED ATP5ME MRPL24 MCMBP DMKN MRPS31 VPS53 LSM12 NCDN MICOS13 CYTH1 SAP130 GFM1 CFDP1 COX4I1 SEPHS2 ADSS2 CREBBP
SUPT7L SLC25A26 REEP4 WARS2 SLC38A1 AK2 NFE2L1 LARS2 GIGYF2 MRPL44 ANAPC13 COX10 SMARCA4 CARM1 KHSRP ZNF322 GSDMA EP300 HIGD2A PIAS1 HSF1 CCDC12 RAB5IF ITSN2 PCNP
DLD HK2 BCL6 MRPS30 EMC2 AARS2 COQ2 NSUN4 PTPRCAP MRPS6 FASTKD5 ACSL4 MTFMT RER1 CHKA MS4A10 CDC50A COA7 ZNF536 ELOA SLC20A1 MRPL3 TAFAZZIN MRPL16 FDFT1
CHTF8 CCDC47 SPPL2C HARS2 SLC4A1AP MTERF3 KCTD5 FIS1 PAX5 GPAT2
